Organism: Homo sapiens
Source: Harmonizome dataset Phosphosite Textmining Biological Term Annotations
Set type: biological term
Association: protein-biological term associations by occurrence of biological term in abstracts of publications describing phosphosite on protein
Measurement: association by text-mining

Genes (190):
AANAT, ABCC9, ACACA, ADCY2, ADCY6, ADD1, ADD2, ADRB2, AKT1, ANXA2, AQP2, AQP4, AQP5, AR, ARHGEF2, ARHGEF7, ARRB1, ATF1, ATM, ATP1A1, ATXN1, BAD, BCAM, CACNA1C, CAD,
CAMK2A, CAMKK1, CAV1, CCND1, CCND3, CDK16, CEBPB, CFTR, CHRNA4, CLDN2, CNN3, CREB1, CREM, CSF1R, CSK, CTNNB1, CUL5, DSP, DUOX1, DUSP9, ELK1, ENAH, ESR1, FLNA, FXYD1,
GABBR2, GABRB1, GABRB3, GATA3, GATA4, GFPT1, GJA1, GJB1, GNAI2, GP1BB, GRIA1, GRIA4, GRIN2B, GRK1, GRK7, GRM2, GSK3A, GSK3B, GSTA4, GUCY1A1, GYS1, HDAC5, HDAC8, HSPB6, HTR1B,
ID1, IRS2, ITPR1, KCND2, KCNH2, KCNJ1, KCNJ2, KCNJ3, KCNJ8, KCNK2, KCNN2, KCNN4, LASP1, LCP1, LIPE, MAP2, MAP3K3, MAP3K7, MAPK1, MAPK14, MAPK3, MAPK8, MAPK9, MAPT, MC4R,
MCOLN1, MOS, MTOR, MYL9, MYLK, NDRG1, NEFL, NME1, NOLC1, NOS3, NR3C1, NR5A1, NR5A2, NRGN, NTRK2, OPRM1, PDE3A, PDE4A, PDE4B, PDE4C, PDE4D, PFKFB1, PLCD1, PLCG1, PLIN1,
PLN, PPM1B, PPP1R12A, PPP1R14A, PPP1R1B, PPP1R2, PPP1R3A, PPP1R9B, PPP2CA, PRKAA1, PTK2, PTPN12, RAF1, RAPGEF1, RARA, RASGRF1, RASGRP2, RELA, RET, RGS10, RGS14, RHOA, RPH3A, RPS6KA1, RPS6KB1,
RYR2, SCN2A, SCNN1B, SCNN1G, SDC1, SH3BP2, SIK1, SIK2, SIK3, SLC12A2, SLC14A2, SLC26A4, SLC2A2, SLC8A1, SLC9A3, SNAP25, SP1, SPTBN1, SRC, SSTR2, STAT1, STAT3, STK11, SYT12, TAL1,
TBC1D1, TBXA2R, TH, THOP1, TP53, TPH2, TRPC5, TRPC6, TRPV1, TRPV4, TRPV5, UHRF1, VASP, WASF1, WT1

Gene set: forskolin
A labdane diterpenoid isolated from the Indian Coleus plant. (Chemical Entities of Biological Interest Ontology, CHEBI_42471)
